granular component
Canis lupus familiaris, Gene Ontology annotations

A structure found in the nucleolus, which contains nearly completed preribosomal particles destined for the cytoplasm.

Identifier: GO:0001652
Parent terms: is a cellular anatomical structure; part of nucleolus
Aspect: cellular component
Evidence codes: IEA electronic annotation

Genes annotated directly (3):
- CDKN2AIP (CDKN2A interacting protein): located in, IEA
- CLEC3B (C-type lectin domain family 3 member B): located in, IEA
- RRP1B (ribosomal RNA processing 1B): located in, IEA
